Organism: Homo sapiens
Source: miEAA, miRTarBase mature

microRNAs (4):
- hsa-miR-124-3p
- hsa-miR-25-3p
- hsa-miR-26b-5p
- hsa-miR-92a-3p

microRNA set: NSMAF
